Organism: Aspergillus nidulans FGSC A4
Source: Gene Ontology annotations
Aspect: cellular component
Evidence codes: IBA biological aspect of ancestor; IDA direct assay; IEA electronic annotation; ISS sequence or structural similarity

Genes annotated directly (3):
- ANIA_05579: is active in, IBA | located in, IEA
- snx4: located in, IEA; ISS
- uapA: located in, IDA PMID:20002879

Genes annotated directly: is active in, IBA (9):
ANIA_02308 ANIA_03594 ANIA_10743 ANIA_10682 ANIA_04537 ANIA_04274 ANIA_06107 ANIA_06311 ANIA_08291

Genes annotated directly: located in, IEA (21):
- ANIA_04095 (putative vacuolar sorting receptor (Mrl1))
- ANIA_01335 (WD40 repeat domain-containing protein)
- PSD2
- hulA
- ANIA_00317 (EF hand domain protein)
- atg18
- pan1 (actin cytoskeleton-regulatory complex protein PAN1)
- ANIA_07106 (ESCRT-II subunit protein SNF8)
- ANIA_02130 (putative cell division control protein Cdc25)
- ANIA_01365 (ESCRT-III subunit protein vps20)
- ANIA_00831 (SSH4 family protein)
- ANIA_06614 (aminophospholipid-translocating P4-type ATPase NEO1)
- ANIA_00255 (uncharacterized protein)
- ANIA_03061 (AAA family ATPase VPS4)
- snx41
- vps27 (ESCRT-0 subunit protein VPS27)
- end3 (cytoskeletal adaptor protein SagA)
- ANIA_02736 (putative GARP complex subunit Vps53)
- hse1
- ANIA_01462 (cytoskeletal protein-binding protein SLA1)
- snf7

Further genes annotated to more specific terms (21):
akr1, ANIA_01293, ANIA_01762, ANIA_02521, ANIA_03643, ANIA_03842, ANIA_05632, ANIA_06544, ANIA_06546, ANIA_06898, ANIA_06920, ANIA_07037, ANIA_07310, ANIA_09396, ANIA_10129, ANIA_10594, atg15, mon1, palA, palB, palC

GO term: endosome membrane
The lipid bilayer surrounding an endosome.
Identifier: GO:0010008
Synonyms: endosomal membrane
Parent terms: is a cytoplasmic vesicle membrane; is a bounding membrane of organelle; part of endosome
Child terms with annotated genes: ESCRT I complex (3); ESCRT II complex (2); ESCRT III complex (10); early endosome membrane (4); late endosome membrane (5); Vps55/Vps68 complex (2); ESCRT IV complex (1)
